CDC25B (Homo sapiens): relations recorded in MSigDB transcription factor motif sets

CDC25B has its expression controlled by GTF2A1; GTF2A2; LEF1; REPIN1; SP1; SRF.